GO term: Golgi to vacuole transport
Species: Schizosaccharomyces pombe
Database: Gene Ontology annotations
Description: The directed movement of substances from the Golgi to the vacuole.
Identifier: GO:0006896
Synonyms: Golgi to vacuole vesicle-mediated transport
Parent terms: is a post-Golgi vesicle-mediated transport; is a vacuolar transport
Aspect: biological process
Evidence codes: IBA biological aspect of ancestor; IEA electronic annotation; IGI genetic interaction; IMP mutant phenotype; ISO sequence orthology

Genes annotated directly (8):
- apl6 (AP-3 adaptor complex subunit Apl6): involved in, ISO
- apm3 (AP-3 adaptor complex subunit Apm3): involved in, IBA; ISO PMID:14745133
- aps3 (AP-3 adaptor complex subunit Aps3): involved in, ISO
- fsv1 (SNARE Stx8): involved in, IMP PMID:14575697; IGI with vsl1 PMID:25378562; IEA
- gga21 (adaptin family protein): involved in, IBA; IEA
- gga22 (adaptin): involved in, IBA; IEA
- pep7 (FYVE tethering component Pep7): involved in, ISO
- vsl1 (SNARE protein Vam7): involved in, IGI with fsv1 PMID:25378562

Genes annotated directly: involved in, IBA (6):
apl5, apm1, apm4, pep12, vps10, vti1
